normal growth on tamoxifen
Schizosaccharomyces pombe, PomBase single-locus phenotype annotations

A phenotype in which vegetative cell population growth is normal (i.e. indistinguishable from wild type) in a medium containing tamoxifen.

Identifier: FYPO:0005254
Synonyms: normal cell population growth in presence of tamoxifen; normal cell population growth on tamoxifen; normal vegetative cell population growth on tamoxifen
Parent terms: is a normal vegetative cell population growth

Genes whose perturbation gives this phenotype (3):
- cnb1 (calcineurin regulatory subunit B): cnb1+ (wild_type, Overexpression, cell growth assay) PMID:26628015
- mug14 (adducin, involved in actin cytoskeleton organization): mug14delta (deletion, cell growth assay) PMID:34086083
- pka1 (cAMP-dependent protein kinase catalytic subunit Pka1): pka1delta (deletion, cell growth assay) PMID:34086083
